# urocanate hydratase activity

Organism: Caenorhabditis elegans
Source: Gene Ontology annotations
Aspect: molecular function
Evidence codes: IBA biological aspect of ancestor; IEA electronic annotation; ISS sequence or structural similarity

Catalysis of the reaction: 4-imidazolone-5-propanoate + H+ = trans-urocanate + H2O.

Genes annotated directly (1):
- uroc-1 (putative urocanate hydratase): enables, IEA; ISS; IBA

Identifier: GO:0016153
Parent terms: is a hydro-lyase activity
